Organism: Bos taurus
Source: Gene Ontology annotations
Aspect: molecular function
Evidence codes: IBA biological aspect of ancestor; IEA electronic annotation; ISS sequence or structural similarity

Genes annotated directly (1):
- GDPGP1: enables, IEA; ISS; IBA

GO term: GDP-D-glucose phosphorylase activity
Catalysis of the reaction: GDP-alpha-D-glucose + phosphate = alpha-D-glucose-1-phosphate + GDP.
Identifier: GO:0080048
Synonyms: GDP:glucose-1-phosphate guanyltransferase activity; glucose-1-phosphate guanylyltransferase (GDP) activity
Parent terms: is a guanylyltransferase activity
